Gene set: GOBP_RENIN_SECRETION_INTO_BLOOD_STREAM
Species: Mus musculus
Database: MSigDB 2026.2.Mm, GO biological process
Description: renin secretion into blood stream
Exact source: GO:0002001

Members (10):
- Gja5 (gap junction protein, alpha 5)
- Pde1c (phosphodiesterase 1C)
- Comt (catechol-O-methyltransferase)
- Agtr1a (angiotensin II receptor, type 1a)
- Or51e2 (olfactory receptor family 51 subfamily E member 2)
- Ednrb (endothelin receptor type B)
- Sucnr1 (succinate receptor 1)
- F2rl1 (F2R like trypsin receptor 1)
- Kcnn4 (potassium intermediate/small conductance calcium-activated channel, subfamily N, member 4)
- F2r (coagulation factor II thrombin receptor)
